WIPF3
Homo sapiens, Harmonizome dataset Pathway Commons Protein-Protein Interactions

WAS/WASL interacting protein family, member 3.  (NCBI Entrez Gene Database, 644150)

Link: http://www.ncbi.nlm.nih.gov/gene/644150
Set type: interacting protein
Association: protein-protein associations from low-throughput or high-throughput protein-protein interaction data
Measurement: association by data aggregation

Genes (101):
AGER, ARAP1, ARHGAP12, ARHGAP20, ASAP1, ASAP2, BCR, CBL, CBLB, CD2AP, CSK, CSRP1, CTTN, DIAPH1, DNM1, DNM2, DNM3, DNMBP, DOCK4, DOCK5, EGFR, ELMO2, EPS15L1, ERRFI1, FAU,
FGD6, FRS2, GAB1, GAB2, GAREM1, GAREM2, GIT1, GRB2, HACD3, HGS, HUNK, IGF2BP1, INPPL1, IRS1, IRS2, IRS4, KHDRBS1, KIRREL1, MAP4K3, MAP4K5, MYCBP, NCKAP1, NISCH, ODR4, PIK3AP1,
PIK3C2B, PIK3CA, PIK3CB, PIK3R1, PIK3R2, PIK3R3, PLCG1, PPM1B, PPP1CA, PPP1CC, PPP5C, PSTPIP2, PTPN11, PTPN12, PTPN18, PTPRJ, RADIL, RBBP6, SH2D5, SH3PXD2A, SH3PXD2B, SHC1, SIRPA, SLAIN2, SLC25A13,
SLC25A5, SLC25A6, SNX18, SOS1, SOS2, SPINDOC, STAMBP, SYNJ1, TAB1, TEC, TSG101, TTYH2, VAV3, VSTM2L, WASL, WDR44, WDR6, WDR77, WIPF1, WIPF2, YWHAB, YWHAE, YWHAG, YWHAH, YWHAQ,
YWHAZ
